RHOBTB2
Homo sapiens, Harmonizome dataset Pathway Commons Protein-Protein Interactions

Rho-related BTB domain containing 2. The protein encoded by this gene is a small Rho GTPase and a candidate tumor suppressor. The encoded protein interacts with the cullin-3 protein, a ubiquitin E3 ligase necessary for mitotic cell division. This protein inhibits the growth and spread of some types of breast cancer. Three transcript variants encoding different isoforms have been found for this gene. [provided by RefSeq, Nov 2011] (NCBI Entrez Gene Database, 23221)

Link: http://www.ncbi.nlm.nih.gov/gene/23221
Set type: interacting protein
Association: protein-protein associations from low-throughput or high-throughput protein-protein interaction data
Measurement: association by data aggregation

Genes (102):
A2M ABR AKAP13 ARAP1 ARAP2 ARAP3 ARHGAP1 ARHGAP11A ARHGAP11B ARHGAP12 ARHGAP15 ARHGAP17 ARHGAP18 ARHGAP19 ARHGAP20 ARHGAP22 ARHGAP23 ARHGAP24 ARHGAP25 ARHGAP26 ARHGAP28 ARHGAP29 ARHGAP30 ARHGAP31 ARHGAP33
ARHGAP35 ARHGAP36 ARHGAP39 ARHGAP4 ARHGAP40 ARHGAP44 ARHGAP45 ARHGAP5 ARHGAP6 ARHGAP8 ARHGAP9 ARHGEF11 ARHGEF12 ARHGEF16 ARHGEF17 ARHGEF18 ARHGEF2 ARHGEF3 ARHGEF4 ARHGEF6 ARHGEF7 ARHGEF9 BCR CDC37 CHN1
CHN2 CUL3 CUL5 DEPDC1B DEPDC7 DLC1 ECT2 FAM13A FAM13B FGD1 FGD2 FGD3 FGD4 GMIP HSP90AA1 INPP5B ITSN1 KALRN KDM5B MCF2 MCF2L MYO9B NEDD8 NET1 NGEF
OBSCN OCRL OPHN1 PIK3R2 PLEKHG2 PLEKHG5 RACGAP1 RALBP1 RASGRF2 RHOBTB3 SOS1 SOS2 SRGAP1 SRGAP2 SRGAP3 STARD13 STARD8 SYDE1 SYDE2 TAGAP TIAM1 TIAM2 TRIO TRIP10 VAV1
VAV2 VAV3
